Organism: Mus musculus
Source: miEAA, MNDR mature

microRNAs (15):
- mmu-miR-25-3p
- mmu-miR-18a-5p
- mmu-miR-19b-1-5p
- mmu-miR-20a-5p
- mmu-miR-92a-3p
- mmu-miR-93-5p
- mmu-miR-106a-5p
- mmu-miR-20b-5p
- mmu-miR-19b-2-5p
- mmu-miR-106b-5p
- mmu-miR-18b-5p
- mmu-miR-19a-3p
- mmu-miR-17-5p
- mmu-miR-92a-1-5p
- mmu-miR-363-3p

microRNA set: Arrhythmias, Cardiac
